GO term: negative regulation of actin filament depolymerization
Species: Mus musculus
Database: Gene Ontology annotations
Description: Any process that stops, prevents, or reduces the frequency, rate or extent of actin depolymerization.
Identifier: GO:0030835
Synonyms: actin filament stabilization; down regulation of actin filament depolymerization; down-regulation of actin filament depolymerization; downregulation of actin filament depolymerization; negative regulation of actin depolymerization
Parent terms: is a regulation of actin filament depolymerization; is a negative regulation of cytoskeleton organization; is a negative regulation of protein depolymerization; is a negative regulation of supramolecular fiber organization
Regulates: negatively regulates actin filament depolymerization
Child terms with annotated genes: actin filament capping (29)
Aspect: biological process
Evidence codes: IBA biological aspect of ancestor; IDA direct assay; IEA electronic annotation; IMP mutant phenotype; ISO sequence orthology; ISS sequence or structural similarity

Genes annotated directly (7):
- Cfl1 (cofilin 1, non-muscle): involved in, ISO; IEA
- Lima1 (LIM domain and actin binding 1): involved in, ISS; IEA; ISO
- Pik3ca (phosphatidylinositol-4,5-bisphosphate 3-kinase catalytic subunit alpha): involved in, IMP (part of response to muscle stretch) PMID:30568254
- Plekhh2 (pleckstrin homology, MyTH4 and FERM domain containing H2): involved in, IDA PMID:22832517; IBA
- Shroom2 (shroom family member 2): acts upstream of or within, IDA PMID:17666436
- Specc1l (sperm antigen with calponin homology and coiled-coil domains 1-like): acts upstream of or within, IDA PMID:21703590
- Swap70 (SWA-70 protein): involved in, IDA PMID:23921380

Further genes annotated to more specific terms (29):
Add1, Add2, Add3, Avil, Capg, Capza1, Capza1b, Capza2, Capza3, Capzb, Eps8, Evl, Flii, Gsn, Lmod1, Lmod2, Lmod3, Rdx, Scin, Svil, Tmod1, Tmod2, Tmod3, Tmod4, Tpm1,
Twf1, Twf2, Vil1, Vill
